GOBP_EXTRACELLULAR_MATRIX_ASSEMBLY
Homo sapiens, MSigDB 2026.2.Hs, GO biological process

extracellular matrix assembly

Exact source: GO:0085029

Members (47):
AGT, ATP7A, COL3A1, COL8A1, COL8A2, DAG1, EFEMP2, ELN, EMILIN1, FBLN5, FBN1, GAS6, GPM6B, HAS1, HAS2, HAS3, LOX, LTBP4, MFAP4, MIR145, MIR18A, MIR19A, MIR19B1, MIR27B, MIR29B1,
MIR483, MIR9-1, MIR98, MYH11, NDRG4, NOTCH1, NTN4, POPDC1, PPARG, PRICKLE1, PXDN, QSOX1, QSOX2, RAMP2, RGCC, SMAD3, SMAD4, TGFB1, TGFBR1, TGFBR3, TIE1, TNXB
